Gene set: POLR2I
Species: Homo sapiens
Database: Enrichr library BioPlex 2017
Set type: proteins that physically interact with the named protein or belong to its complex
Resource: http://bioplex.hms.harvard.edu/

Genes (12):
SYDE1, POLR2E, RNGTT, GPN3, RPRD1B, POLR2G, LMO2, MED21, PIH1D1, UXT, POLR2M, CPNE2
